# skeletal muscle tissue development

Organism: Homo sapiens
Source: Gene Ontology annotations
Aspect: biological process
Evidence codes: IBA biological aspect of ancestor; IDA direct assay; IEA electronic annotation; IGI genetic interaction; IMP mutant phenotype; ISS sequence or structural similarity; NAS non-traceable author statement; TAS traceable author statement

The developmental sequence of events leading to the formation of adult skeletal muscle tissue. The main events are: the fusion of myoblasts to form myotubes that increase in size by further fusion to them of myoblasts, the formation of myofibrils within their cytoplasm and the establishment of functional neuromuscular junctions with motor neurons. At this stage they can be regarded as mature muscle fibers.

Genes annotated directly (19):
- CFLAR (CASP8 and FADD like apoptosis regulator): involved in, ISS; IEA
- CSRP3 (cysteine and glycine rich protein 3): involved in, TAS PMID:7954791
- IGSF8 (immunoglobulin superfamily member 8): involved in, NAS PMID:11504738
- MYF5 (myogenic factor 5): involved in, TAS PMID:2721498
- MYF6 (myogenic factor 6): involved in, TAS PMID:2311584
- MYH14 (myosin heavy chain 14): involved in, IMP PMID:21480433
- MYL11 (myosin light chain 11): involved in, ISS; IBA; IEA
- MYL6 (myosin light chain 6): involved in, TAS PMID:2304459
- MYL6B (myosin light chain 6B): involved in, TAS PMID:2304459
- MYOD1 (myogenic differentiation 1): involved in, TAS PMID:3175662
- MYOG (myogenin): involved in, TAS PMID:10329008
- MYOZ1 (myozenin 1): involved in, IBA; IEA; ISS PMID:18846255
- MYOZ2 (myozenin 2): involved in, ISS (occurs in soleus muscle); IBA; IEA
- POPDC1 (popeye domain cAMP effector 1): involved in, IMP PMID:26642364
- SIX1 (SIX homeobox 1): involved in, ISS; IEA
- SIX4 (SIX homeobox 4): involved in, ISS; IEA
- SKIL (SKI like proto-oncogene): involved in, IDA PMID:17202138
- SVIL (supervillin): involved in, IMP PMID:12711699
- VRK3 (VRK serine/threonine kinase 3): involved in, IGI with FB:FBgn0027504 PMID:35140224

Genes annotated directly: involved in, IBA (6):
- DMD (dystrophin)
- FOXP2 (forkhead box P2)
- MSC (musculin)
- MSTN (myostatin)
- MYOZ3 (myozenin 3)
- RTL1 (retrotransposon Gag like 1)

Genes annotated directly: involved in, IEA (8):
- VPS54 (VPS54 subunit of GARP complex)
- CCNT2 (cyclin T2)
- NEURL1 (neuralized E3 ubiquitin protein ligase 1)
- NPHS1 (NPHS1 adhesion molecule, nephrin)
- CASQ1 (calsequestrin 1)
- RCAN1 (regulator of calcineurin 1)
- PLEC (plectin)
- MYL3 (myosin light chain 3)

Genes annotated directly: involved in, ISS (4):
- CAV1 (caveolin 1)
- MEF2C (myocyte enhancer factor 2C)
- ZBTB18 (zinc finger and BTB domain containing 18)
- FER1L6 (fer-1 like family member 6)

Further genes annotated to more specific terms (28):
- RYR1 (ryanodine receptor 1)
- MYH15 (myosin heavy chain 15)
- FOXL2 (forkhead box L2)
- CNTNAP1 (contactin associated protein 1)
- MT-RNR1 (mitochondrially encoded 12S RNA)
- MYLK2 (myosin light chain kinase 2)
- EEF2 (eukaryotic translation elongation factor 2)
- MYOM2 (myomesin 2)
- LEMD2 (LEM domain nuclear envelope protein 2)
- ACTA1 (actin alpha 1, skeletal muscle)
- KLHL40 (kelch like family member 40)
- PPP3CA (protein phosphatase 3 catalytic subunit alpha)
- PAX7 (paired box 7)
- CHRND (cholinergic receptor nicotinic delta subunit)
- LMOD3 (leiomodin 3)
- KLHL41 (kelch like family member 41)
- SKI (SKI proto-oncogene)
- CHRNA1 (cholinergic receptor nicotinic alpha 1 subunit)
- MEGF10 (multiple EGF like domains 10)
- EGR2 (early growth response 2)
- CAV2 (caveolin 2)
- MYORG (myogenesis regulating glycosidase)
- DLL1 (delta like canonical Notch ligand 1)
- PPP3CB (protein phosphatase 3 catalytic subunit beta)
- TCF21 (transcription factor 21)
- MYOM1 (myomesin 1)
- COL6A1 (collagen type VI alpha 1 chain)
- SELENON (selenoprotein N)

Identifier: GO:0007519
Parent terms: is a striated muscle tissue development; part of skeletal muscle organ development
Child terms with annotated genes: extraocular skeletal muscle development (4); branchiomeric skeletal muscle development (2); skeletal muscle cell differentiation (14); skeletal muscle tissue growth (5); skeletal muscle fiber development (13)
